Gene set: PMC3667593 F5
Species: Homo sapiens
Database: Enrichr library PFOCR Pathways 2023
Study: PMC3667593
Set type: genes read from a pathway figure of a published paper
Resource: https://pfocr.wikipathways.org/

Genes (10):
ATF1, ATF1-PS, CDK1, CDK2, CDK4, CDK6, HINFP, IRF2, SP1, YY1
